Phenotype: Elevated circulating alkaline phosphatase concentration
Species: Homo sapiens
Database: Human Phenotype Ontology gene annotations
Description: Abnormally increased serum levels of alkaline phosphatase activity.
Identifier: HP:0003155
Synonyms: Elevated alkaline phosphatase; Elevated ALP; Greatly elevated alkaline phosphatase; High serum alkaline phosphatase; Hyperphosphatasemia; Hyperphosphatasia
Parent terms: is a Abnormality of alkaline phosphatase level
Child terms with annotated genes: Elevated leukocyte alkaline phosphatase (1); Elevated tissue non-specific alkaline phosphatase (17)

Genes with this phenotype in their diseases (110):
- ABCB11 (ATP binding cassette subfamily B member 11): progressive familial intrahepatic cholestasis type 2 (OMIM:601847); benign recurrent intrahepatic cholestasis type 2 (OMIM:605479); Intrahepatic cholestasis of pregnancy (ORPHA:69665, occasional)
- ABCB4 (ATP binding cassette subfamily B member 4): gallbladder disease 1 (OMIM:600803); Intrahepatic cholestasis of pregnancy (ORPHA:69665, occasional)
- ACVR1 (activin A receptor type 1): fibrodysplasia ossificans progressiva (OMIM:135100, 1/1)
- AKR1D1 (aldo-keto reductase family 1 member D1): Congenital bile acid synthesis defect type 2 (ORPHA:79303, frequent); congenital bile acid synthesis defect 2 (OMIM:235555)
- ALG8 (ALG8 alpha-1,3-glucosyltransferase): Isolated polycystic liver disease (ORPHA:2924, occasional)
- ANKH (ANKH inorganic pyrophosphate transport regulator): craniometaphyseal dysplasia, autosomal dominant (OMIM:123000, 3/3)
- APOA1 (apolipoprotein A1): (OMIM:620657, 1/1)
- ASXL1 (ASXL transcriptional regulator 1): Aggressive systemic mastocytosis (ORPHA:98850, frequent)
- ATP8B1 (ATPase phospholipid transporting 8B1): Intrahepatic cholestasis of pregnancy (ORPHA:69665, occasional)
- BCS1L (BCS1 ubiquinol-cytochrome c reductase complex chaperone): mitochondrial complex III deficiency nuclear type 1 (OMIM:124000, 1/2)
- CALR (calreticulin): Budd-Chiari syndrome (ORPHA:131, frequent)
- CBL (Cbl proto-oncogene): Aggressive systemic mastocytosis (ORPHA:98850, frequent)
- CCDC47 (coiled-coil domain containing 47): trichohepatoneurodevelopmental syndrome (OMIM:618268, 1/4)
- CHEK2 (checkpoint kinase 2): Osteosarcoma (ORPHA:668, frequent)
- CLCN7 (Cl-/H+ antiporter 7): Intermediate osteopetrosis (ORPHA:210110, occasional)
- CLDN16 (claudin 16): renal hypomagnesemia 3 (OMIM:248250, 1/2)
- COG4 (component of oligomeric golgi complex 4): COG4-CDG (ORPHA:263501, frequent); COG4-congenital disorder of glycosylation (OMIM:613489, 1/1)
- COG6 (component of oligomeric golgi complex 6): COG6-congenital disorder of glycosylation (OMIM:614576, 5/9)
- CYP27B1 (cytochrome P450 family 27 subfamily B member 1): vitamin D-dependent rickets, type 1A (OMIM:264700, 1/1); Hypocalcemic vitamin D-dependent rickets (ORPHA:289157, frequent)
- CYP2R1 (cytochrome P450 family 2 subfamily R member 1): vitamin D hydroxylation-deficient rickets, type 1B (OMIM:600081, 1/1); Hypocalcemic vitamin D-dependent rickets (ORPHA:289157, frequent)
- CYP3A4 (cytochrome P450 family 3 subfamily A member 4): vitamin D-dependent rickets, type 3 (OMIM:619073)
- CYP7B1 (cytochrome P450 family 7 subfamily B member 1): Congenital bile acid synthesis defect type 3 (ORPHA:79302, frequent); congenital bile acid synthesis defect 3 (OMIM:613812, 1/1)
- DCDC2 (doublecortin domain containing 2): Senior-Boichis syndrome (ORPHA:84081, frequent)
- ELMO2 (engulfment and cell motility 2): primary intraosseous venous malformation (OMIM:606893, 4/5)
- ENPP1 (ectonucleotide pyrophosphatase/phosphodiesterase 1): hypophosphatemic rickets, autosomal recessive, 2 (OMIM:613312, 4/5)
- F5 (coagulation factor V): Budd-Chiari syndrome (ORPHA:131, frequent)
- FAM20A (FAM20A golgi associated secretory pathway pseudokinase): Enamel-renal syndrome (ORPHA:1031, frequent)
- FAM20C (FAM20C golgi associated secretory pathway kinase): lethal osteosclerotic bone dysplasia (OMIM:259775)
- FGF23 (fibroblast growth factor 23): Autosomal dominant hypophosphatemic rickets (ORPHA:89937, frequent); autosomal dominant hypophosphatemic rickets (OMIM:193100)
- FKBP10 (FKBP prolyl isomerase 10): osteogenesis imperfecta type 11 (OMIM:610968, 2/19)
- GATM (glycine amidinotransferase): Fanconi renotubular syndrome 1 (OMIM:134600, 1/1)
- GPAA1 (glycosylphosphatidylinositol anchor attachment 1): Neurodevelopmental delay-seizures-ophthalmic anomalies-osteopenia-cerebellar atrophy syndrome (ORPHA:529665)
- HMGCR (3-hydroxy-3-methylglutaryl-CoA reductase): muscular dystrophy, limb-girdle, autosomal recessive 28 (OMIM:620375, 1/1)
- HNF4A (hepatocyte nuclear factor 4 alpha): Congenital hyperinsulinism due to HNF4A deficiency (ORPHA:263455, frequent); Fanconi renotubular syndrome 4 with maturity-onset diabetes of the young (OMIM:616026, 1/1)
- HNRNPA1 (heterogeneous nuclear ribonucleoprotein A1): inclusion body myopathy with early-onset Paget disease with or without frontotemporal dementia 3 (OMIM:615424, 3/5); amyotrophic lateral sclerosis type 20 (OMIM:615426); Inclusion body myopathy with Paget disease of bone and frontotemporal dementia (ORPHA:52430, frequent)
- HNRNPA2B1 (heterogeneous nuclear ribonucleoprotein A2/B1): inclusion body myopathy with early-onset Paget disease with or without frontotemporal dementia 2 (OMIM:615422); Inclusion body myopathy with Paget disease of bone and frontotemporal dementia (ORPHA:52430, frequent)
- IARS1 (isoleucyl-tRNA synthetase 1): growth retardation, intellectual developmental disorder, hypotonia, and hepatopathy (OMIM:617093, 1/1)
- IFT56 (intraflagellar transport 56): biliary, renal, neurologic, and skeletal syndrome (OMIM:619534, 5/6)
- IL12A (interleukin 12A): Primary biliary cholangitis (ORPHA:186, frequent)
- IL12RB1 (interleukin 12 receptor subunit beta 1): Primary biliary cholangitis (ORPHA:186, frequent)
- IRF5 (interferon regulatory factor 5): Primary biliary cholangitis (ORPHA:186, frequent)
- JAK2 (Janus kinase 2): Budd-Chiari syndrome (ORPHA:131, frequent)
- KIF12 (kinesin family member 12): cholestasis, progressive familial intrahepatic, 8 (OMIM:619662, 3/3)
- LBR (lamin B receptor): Reynolds Syndrome (OMIM:613471)
- LRP5 (LDL receptor related protein 5): Isolated polycystic liver disease (ORPHA:2924, occasional)
- LRRK1 (leucine rich repeat kinase 1): osteosclerotic metaphyseal dysplasia (OMIM:615198, occasional)
- MMEL1 (membrane metalloendopeptidase like 1): Primary biliary cholangitis (ORPHA:186, frequent)
- MPV17 (mitochondrial inner membrane protein MPV17): mitochondrial DNA depletion syndrome 6 (hepatocerebral type) (OMIM:256810, 4/4)
- NR1H4 (nuclear receptor subfamily 1 group H member 4): Intrahepatic cholestasis of pregnancy (ORPHA:69665, occasional)
- PANK2 (pantothenate kinase 2): pantothenate kinase-associated neurodegeneration (OMIM:234200, 1/1)
- PEX2 (peroxisomal biogenesis factor 2): peroxisome biogenesis disorder 5A (Zellweger) (OMIM:614866, 1/4)
- PFN1 (profilin 1): Paget disease of bone 7 (OMIM:621600, 15/15)
- PGAP2 (post-GPI attachment to proteins 2): Hyperphosphatasia-intellectual disability syndrome (ORPHA:247262, very frequent); hyperphosphatasia with impaired intellectual development syndrome 3 (OMIM:614207, 2/2)
- PGAP3 (post-GPI attachment to proteins phospholipase 3): Hyperphosphatasia-intellectual disability syndrome (ORPHA:247262, very frequent); hyperphosphatasia with impaired intellectual development syndrome 4 (OMIM:615716, 5/5)
- PHEX (phosphate regulating endopeptidase X-linked): X-linked dominant hypophosphatemic rickets (OMIM:307800, 1/1); X-linked hypophosphatemia (ORPHA:89936, very frequent)
- PIGA (phosphatidylinositol glycan anchor biosynthesis class A): multiple congenital anomalies-hypotonia-seizures syndrome 2 (OMIM:300868, 7/8); NEURODEVELOPMENTAL DISORDER WITH EPILEPSY AND HEMOCHROMATOSIS (OMIM:301072, 1/3)
- PIGB (phosphatidylinositol glycan anchor biosynthesis class B): developmental and epileptic encephalopathy, 80 (OMIM:618580, 8/9)
- PIGL (phosphatidylinositol glycan anchor biosynthesis class L): Hyperphosphatasia-intellectual disability syndrome (ORPHA:247262, very frequent); CHIME syndrome (OMIM:280000, 1/2)
- PIGO (phosphatidylinositol glycan anchor biosynthesis class O): Hyperphosphatasia-intellectual disability syndrome (ORPHA:247262, very frequent); hyperphosphatasia with impaired intellectual development syndrome 2 (OMIM:614749, 3/3)
- PIGQ (phosphatidylinositol glycan anchor biosynthesis class Q): developmental and epileptic encephalopathy, 77 (OMIM:618548, 1/1)
- PIGS (phosphatidylinositol glycan anchor biosynthesis class S): glycosylphosphatidylinositol biosynthesis defect 18 (OMIM:618143, 2/6)
- PIGV (phosphatidylinositol glycan anchor biosynthesis class V): hyperphosphatasia with impaired intellectual development syndrome 1 (OMIM:239300, 7/7); Hyperphosphatasia-intellectual disability syndrome (ORPHA:247262, very frequent)
- PIGW (phosphatidylinositol glycan anchor biosynthesis class W): Hyperphosphatasia-intellectual disability syndrome (ORPHA:247262, very frequent); hyperphosphatasia with intellectual disability syndrome 5 (OMIM:616025, 1/1)
- PIGY (phosphatidylinositol glycan anchor biosynthesis class Y): Hyperphosphatasia-intellectual disability syndrome (ORPHA:247262, very frequent); hyperphosphatasia with impaired intellectual development syndrome 6 (OMIM:616809, 2/2)
- PKD2 (polycystin 2, transient receptor potential cation channel): polycystic kidney disease 2 (OMIM:613095, 1/1)
- PKHD1 (PKHD1 ciliary IPT domain containing fibrocystin/polyductin): Caroli disease (ORPHA:53035, frequent)
- PLEKHM1 (pleckstrin homology and RUN domain containing M1): Intermediate osteopetrosis (ORPHA:210110, occasional)
- POU2AF1 (POU class 2 homeobox associating factor 1): Primary biliary cholangitis (ORPHA:186, frequent)
- PRIM1 (DNA primase subunit 1): primordial dwarfism-immunodeficiency-lipodystrophy syndrome (OMIM:620005, 2/5)
- PRKCSH (PRKCSH beta subunit of glucosidase II): polycystic liver disease 1 (OMIM:174050, occasional); Isolated polycystic liver disease (ORPHA:2924, occasional)
- PSKH1 (protein serine kinase H1): cholestasis, progressive familial intrahepatic, 13 (OMIM:620962, 1/1)
- PTH1R (parathyroid hormone 1 receptor): Eiken syndrome (OMIM:600002, 1/1); Metaphyseal chondrodysplasia, Jansen type (ORPHA:33067, frequent); metaphyseal chondrodysplasia, Jansen type (OMIM:156400)
- RB1 (RB transcriptional corepressor 1): Osteosarcoma (ORPHA:668, frequent)
- RFC4 (replication factor C subunit 4): Morimoto-Ryu-Malicdan neuromuscular syndrome (OMIM:621010, 1/1)
- RUNX1 (RUNX family transcription factor 1): Aggressive systemic mastocytosis (ORPHA:98850, frequent)
- SC5D (sterol-C5-desaturase): lathosterolosis (OMIM:607330, 1/1)
- SEC63 (SEC63 protein translocation regulator): Isolated polycystic liver disease (ORPHA:2924, occasional)
- SERPINF1 (serpin family F member 1): osteogenesis imperfecta type 6 (OMIM:613982, 4/4)
- SGMS2 (sphingomyelin synthase 2): calvarial doughnut lesions-bone fragility syndrome (OMIM:126550)
- SIK3 (SIK family kinase 3): spondyloepimetaphyseal dysplasia, Krakow type (OMIM:618162, 2/2)
- SLC25A13 (solute carrier family 25 member 13): neonatal intrahepatic cholestasis due to citrin deficiency (OMIM:605814, 3/3); Neonatal intrahepatic cholestasis due to citrin deficiency (ORPHA:247598, very frequent)
- SLC2A2 (solute carrier family 2 member 2): glycogen storage disease due to GLUT2 deficiency (OMIM:227810, 1/3); Fanconi-Bickel syndrome (ORPHA:2088, occasional)
- SLC34A3 (solute carrier family 34 member 3): hereditary hypophosphatemic rickets with hypercalciuria (OMIM:241530, 7/7)
- SLC37A4 (solute carrier family 37 member 4): congenital disorder of glycosylation, type IIw (OMIM:619525, 1/1)
- SLC4A2 (solute carrier family 4 member 2): osteopetrosis, autosomal recessive 9 (OMIM:620366, 1/1)
- SLC51A (solute carrier family 51 member A): cholestasis, progressive familial intrahepatic, 6 (OMIM:619484, 1/1)
- SOST (sclerostin): SOST-related sclerosing bone dysplasia (OMIM:239100); craniodiaphyseal dysplasia, autosomal dominant (OMIM:122860, 1/1)
- SPIB (Spi-B transcription factor): Primary biliary cholangitis (ORPHA:186, frequent)
- SQSTM1 (sequestosome 1): Paget disease of bone 3 (OMIM:167250)
- SRSF2 (serine and arginine rich splicing factor 2): Aggressive systemic mastocytosis (ORPHA:98850, frequent)
- TCIRG1 (T cell immune regulator 1, ATPase H+ transporting V0 subunit a3): autosomal recessive osteopetrosis 1 (OMIM:259700, 11/11); Intermediate osteopetrosis (ORPHA:210110, occasional)
- TEFM (transcription elongation factor, mitochondrial): combined oxidative phosphorylation deficiency 58 (OMIM:620451, 1/1)
- TET2 (tet methylcytosine dioxygenase 2): Aggressive systemic mastocytosis (ORPHA:98850, frequent)
- TFAM (transcription factor A, mitochondrial): mitochondrial DNA depletion syndrome 15 (hepatocerebral type) (OMIM:617156, 1/2)
- TGFB2 (transforming growth factor beta 2): Camurati-Engelmann disease 2 (OMIM:606631)
- TMEM38B (transmembrane protein 38B): osteogenesis imperfecta type 14 (OMIM:615066, 1/3)
- TMEM67 (transmembrane protein 67): Senior-Boichis syndrome (ORPHA:84081, frequent)
- TNFRSF11A (TNF receptor superfamily member 11a): familial expansile osteolysis (OMIM:174810); Paget disease of bone 2, early-onset (OMIM:602080, 1/1)
- TNFRSF11B (TNF receptor superfamily member 11b): juvenile Paget disease (OMIM:239000, 1/1)
- TNFSF15 (TNF superfamily member 15): Primary biliary cholangitis (ORPHA:186, frequent)
- TNPO3 (transportin 3): Primary biliary cholangitis (ORPHA:186, frequent)
- TP53 (tumor protein p53): Osteosarcoma (ORPHA:668, frequent)
- TREX1 (three prime repair exonuclease 1): Retinal vasculopathy with cerebral leukoencephalopathy and systemic manifestations (ORPHA:247691, frequent)
- TRPV6 (transient receptor potential cation channel subfamily V member 6): hyperparathyroidism, transient neonatal (OMIM:618188, 6/6)
- USP53 (ubiquitin specific peptidase 53): cholestasis, progressive familial intrahepatic, 7, with or without hearing loss (OMIM:619658, 3/3)
- VCP (valosin containing protein): Inclusion body myopathy with Paget disease of bone and frontotemporal dementia (ORPHA:52430, frequent); Spastic paraplegia-Paget disease of bone syndrome (ORPHA:329475, obligate)
- VDR (vitamin D receptor): vitamin D-dependent rickets, type 2A (OMIM:277440)
- VMA12 (vacuolar ATPase assembly factor VMA12): TMEM199-CDG (OMIM:616829, 7/7)
- WDR83OS (WD repeat domain 83 opposite strand): neurodevelopmental disorder with variable familial hypercholanemia (OMIM:621016, 12/13)
- ZNF687 (zinc finger protein 687): Paget disease of bone 6 (OMIM:616833)

Genes in whose patients this phenotype was looked for and not seen (5):
- PIGG (phosphatidylinositol glycan anchor biosynthesis class G (EMM blood group)): intellectual disability, autosomal recessive 53 (OMIM:616917, 0/5)
- GALNT3 (polypeptide N-acetylgalactosaminyltransferase 3): tumoral calcinosis, hyperphosphatemic, familial, 1 (OMIM:211900, 0/2)
- PIGU (phosphatidylinositol glycan anchor biosynthesis class U): glycosylphosphatidylinositol biosynthesis defect 21 (OMIM:618590, 0/5)
- PIGK (phosphatidylinositol glycan anchor biosynthesis class K): neurodevelopmental disorder with hypotonia and cerebellar atrophy, with or without seizures (OMIM:618879, 0/10)
- PIGC (phosphatidylinositol glycan anchor biosynthesis class C): glycosylphosphatidylinositol biosynthesis defect 16 (OMIM:617816, 0/3)

Further genes annotated to more specific terms (13):
ABCC6 CSF3R CTNS DMP1 ESR1 GPR35 MST1 NPR2 NPR3 SEMA4D SLC34A1 TCF4 VMA22
